NADP-dependent oxidoreductase domain
Homo sapiens, Harmonizome dataset InterPro Predicted Protein Domain Annotations

Link: https://www.ebi.ac.uk/interpro/entry/IPR023210
Set type: protein domain
Association: protein-protein domain associations by sequence similarity to domain signatures
Measurement: association by computational motif search

Genes (16):
- AKR1A1 (aldo-keto reductase family 1 member A1)
- AKR1B1 (aldo-keto reductase family 1 member B)
- AKR1B10 (aldo-keto reductase family 1 member B10)
- AKR1B15 (aldo-keto reductase family 1 member B15)
- AKR1C1 (aldo-keto reductase family 1 member C1)
- AKR1C2 (aldo-keto reductase family 1 member C2)
- AKR1C3 (aldo-keto reductase family 1 member C3)
- AKR1C4 (aldo-keto reductase family 1 member C4)
- AKR1D1 (aldo-keto reductase family 1 member D1)
- AKR1E2 (aldo-keto reductase family 1 member E2)
- AKR7A2 (aldo-keto reductase family 7 member A2)
- AKR7A3 (aldo-keto reductase family 7 member A3)
- GCLM (glutamate-cysteine ligase modifier subunit)
- KCNAB1 (potassium voltage-gated channel subfamily A regulatory beta subunit 1)
- KCNAB2 (potassium voltage-gated channel subfamily A regulatory beta subunit 2)
- KCNAB3 (potassium voltage-gated channel subfamily A regulatory beta subunit 3)
